Disease: pleural tuberculosis
Species: Caenorhabditis elegans
Database: Alliance of Genome Resources disease annotations
Description: An extrapulmonary tuberculosis that results in lymphocyte-predominant exudative pleural effusion, located in pleura. This results from an allergic response to tuberculoprotein causing the permeabiltity of the pleural vasculature to alter leading to a sub-pleural caseous focus rupture into the pleural sac.
Identifier: DOID:106
Synonyms: Pearly disease; pleural tuberculoses; tuberculosis of pleura; tuberculous pleurisy; tuberculous pleurisy in primary progressive tuberculosis; tuberculous pleuritis
Parent terms: is a extrapulmonary tuberculosis; is a allergic disease; is a pleural disease; is a Respiratory Tract Infections
Evidence codes: IEA electronic annotation

Associated genes (2):
- K03B8.6 (uncharacterized protein): marker via orthology, IEA based on MMP9 (Hsa)
- adah-1 (adenosine deaminase): marker via orthology, IEA based on ADA (Hsa)
